N-phenyl-7-(hydroxyimino)cyclopropa(b)chromen-1a-carboxamide
Homo sapiens, Harmonizome dataset CTD Gene-Chemical Interactions

Link: http://ctdbase.org/detail.go?type=chem&acc=C442478
Set type: chemical
Association: gene-chemical associations by manual literature curation
Measurement: association by literature curation

Genes (8):
CREB1, EIF2AK3, ELK1, ERN1, FOS, HSPA5, MAPK1, MAPK3
